specific granule lumen (GO:0035580)
Homo sapiens, miEAA, GO Annotations indirect mature

microRNAs (631):
hsa-let-7a-3p, hsa-let-7a-5p, hsa-let-7b-5p, hsa-let-7c-5p, hsa-let-7d-5p, hsa-let-7e-5p, hsa-let-7f-5p, hsa-let-7g-5p, hsa-let-7i-5p, hsa-miR-1-3p, hsa-miR-100-3p, hsa-miR-103a-3p, hsa-miR-103b, hsa-miR-105-5p, hsa-miR-106a-3p, hsa-miR-106a-5p, hsa-miR-106b-5p, hsa-miR-10a-5p, hsa-miR-10b-5p, hsa-miR-1203, hsa-miR-122-3p, hsa-miR-122-5p, hsa-miR-1225-3p, hsa-miR-1229-3p, hsa-miR-1234-3p,
hsa-miR-1236-3p, hsa-miR-1237-3p, hsa-miR-124-3p, hsa-miR-1243, hsa-miR-1247-3p, hsa-miR-1248, hsa-miR-1252-5p, hsa-miR-1258, hsa-miR-125b-5p, hsa-miR-1261, hsa-miR-1262, hsa-miR-128-3p, hsa-miR-1281, hsa-miR-1285-3p, hsa-miR-1286, hsa-miR-129-5p, hsa-miR-1291, hsa-miR-1296-5p, hsa-miR-1297, hsa-miR-1304-3p, hsa-miR-1307-3p, hsa-miR-130a-3p, hsa-miR-130a-5p, hsa-miR-130b-3p, hsa-miR-130b-5p,
hsa-miR-132-5p, hsa-miR-1321, hsa-miR-133a-3p, hsa-miR-133b, hsa-miR-134-5p, hsa-miR-1343-3p, hsa-miR-136-3p, hsa-miR-137-3p, hsa-miR-138-5p, hsa-miR-139-3p, hsa-miR-139-5p, hsa-miR-140-3p, hsa-miR-142-5p, hsa-miR-146a-5p, hsa-miR-146b-5p, hsa-miR-1470, hsa-miR-149-3p, hsa-miR-149-5p, hsa-miR-150-5p, hsa-miR-151a-3p, hsa-miR-151a-5p, hsa-miR-151b, hsa-miR-153-5p, hsa-miR-155-5p, hsa-miR-15a-5p,
hsa-miR-15b-5p, hsa-miR-16-2-3p, hsa-miR-16-5p, hsa-miR-17-5p, hsa-miR-181b-5p, hsa-miR-1825, hsa-miR-1827, hsa-miR-183-5p, hsa-miR-185-5p, hsa-miR-186-3p, hsa-miR-186-5p, hsa-miR-18a-3p, hsa-miR-1909-3p, hsa-miR-190a-3p, hsa-miR-1910-3p, hsa-miR-1913, hsa-miR-1915-3p, hsa-miR-192-5p, hsa-miR-193b-3p, hsa-miR-193b-5p, hsa-miR-195-3p, hsa-miR-195-5p, hsa-miR-196a-5p, hsa-miR-197-3p, hsa-miR-1976,
hsa-miR-199a-5p, hsa-miR-199b-5p, hsa-miR-19a-3p, hsa-miR-19b-3p, hsa-miR-200c-3p, hsa-miR-203a-3p, hsa-miR-205-3p, hsa-miR-205-5p, hsa-miR-20a-5p, hsa-miR-20b-5p, hsa-miR-21-5p, hsa-miR-211-3p, hsa-miR-2110, hsa-miR-2113, hsa-miR-2115-3p, hsa-miR-214-3p, hsa-miR-215-5p, hsa-miR-219b-3p, hsa-miR-221-5p, hsa-miR-222-3p, hsa-miR-224-3p, hsa-miR-224-5p, hsa-miR-2276-3p, hsa-miR-2278, hsa-miR-23a-3p,
hsa-miR-23a-5p, hsa-miR-23b-3p, hsa-miR-23b-5p, hsa-miR-23c, hsa-miR-24-3p, hsa-miR-2467-5p, hsa-miR-2681-5p, hsa-miR-26a-5p, hsa-miR-26b-5p, hsa-miR-27b-5p, hsa-miR-296-5p, hsa-miR-298, hsa-miR-29a-3p, hsa-miR-29b-3p, hsa-miR-29c-3p, hsa-miR-301a-3p, hsa-miR-301b-3p, hsa-miR-302a-3p, hsa-miR-302b-3p, hsa-miR-302c-3p, hsa-miR-302d-3p, hsa-miR-302e, hsa-miR-30a-5p, hsa-miR-30c-1-3p, hsa-miR-30c-2-3p,
hsa-miR-30c-5p, hsa-miR-30d-5p, hsa-miR-31-5p, hsa-miR-3133, hsa-miR-3135b, hsa-miR-3147, hsa-miR-3150b-3p, hsa-miR-3153, hsa-miR-3156-3p, hsa-miR-3159, hsa-miR-3161, hsa-miR-3170, hsa-miR-3174, hsa-miR-3176, hsa-miR-3187-3p, hsa-miR-3187-5p, hsa-miR-3188, hsa-miR-3189-5p, hsa-miR-3190-3p, hsa-miR-3190-5p, hsa-miR-3191-5p, hsa-miR-32-5p, hsa-miR-3202, hsa-miR-320a-3p, hsa-miR-320b,
hsa-miR-320e, hsa-miR-324-3p, hsa-miR-328-5p, hsa-miR-329-5p, hsa-miR-331-3p, hsa-miR-335-5p, hsa-miR-339-3p, hsa-miR-339-5p, hsa-miR-340-5p, hsa-miR-345-3p, hsa-miR-346, hsa-miR-34a-5p, hsa-miR-34c-5p, hsa-miR-3609, hsa-miR-361-5p, hsa-miR-3613-3p, hsa-miR-3614-5p, hsa-miR-3617-3p, hsa-miR-3619-5p, hsa-miR-363-5p, hsa-miR-3646, hsa-miR-3652, hsa-miR-3654, hsa-miR-3664-5p, hsa-miR-3666,
hsa-miR-3671, hsa-miR-3672, hsa-miR-3680-3p, hsa-miR-3681-5p, hsa-miR-3688-3p, hsa-miR-3688-5p, hsa-miR-3689d, hsa-miR-371a-5p, hsa-miR-371b-5p, hsa-miR-372-3p, hsa-miR-372-5p, hsa-miR-373-3p, hsa-miR-373-5p, hsa-miR-374a-3p, hsa-miR-374b-3p, hsa-miR-375-3p, hsa-miR-376b-5p, hsa-miR-376c-5p, hsa-miR-377-5p, hsa-miR-378g, hsa-miR-379-3p, hsa-miR-380-3p, hsa-miR-383-3p, hsa-miR-384, hsa-miR-3922-3p,
hsa-miR-3925-3p, hsa-miR-3926, hsa-miR-3929, hsa-miR-3938, hsa-miR-3973, hsa-miR-3974, hsa-miR-3975, hsa-miR-409-5p, hsa-miR-411-3p, hsa-miR-411-5p, hsa-miR-412-3p, hsa-miR-424-5p, hsa-miR-4252, hsa-miR-4257, hsa-miR-4263, hsa-miR-4269, hsa-miR-4270, hsa-miR-4271, hsa-miR-4279, hsa-miR-4282, hsa-miR-4284, hsa-miR-429, hsa-miR-4291, hsa-miR-4293, hsa-miR-4295,
hsa-miR-4301, hsa-miR-4302, hsa-miR-4310, hsa-miR-4323, hsa-miR-4422, hsa-miR-4425, hsa-miR-4430, hsa-miR-4433a-3p, hsa-miR-4435, hsa-miR-4436b-3p, hsa-miR-4441, hsa-miR-4447, hsa-miR-4453, hsa-miR-4455, hsa-miR-4458, hsa-miR-4463, hsa-miR-4465, hsa-miR-4467, hsa-miR-4472, hsa-miR-4476, hsa-miR-4478, hsa-miR-4484, hsa-miR-4485-5p, hsa-miR-4486, hsa-miR-4495,
hsa-miR-4496, hsa-miR-4499, hsa-miR-449a, hsa-miR-449b-5p, hsa-miR-4500, hsa-miR-4503, hsa-miR-450a-1-3p, hsa-miR-450b-5p, hsa-miR-4514, hsa-miR-4519, hsa-miR-451b, hsa-miR-4520-2-3p, hsa-miR-4520-3p, hsa-miR-4524a-3p, hsa-miR-4524a-5p, hsa-miR-4524b-5p, hsa-miR-4525, hsa-miR-4529-3p, hsa-miR-4529-5p, hsa-miR-4530, hsa-miR-4533, hsa-miR-4536-5p, hsa-miR-4537, hsa-miR-4538, hsa-miR-4539,
hsa-miR-454-3p, hsa-miR-454-5p, hsa-miR-455-3p, hsa-miR-4632-5p, hsa-miR-4634, hsa-miR-4638-5p, hsa-miR-4649-3p, hsa-miR-4649-5p, hsa-miR-4661-5p, hsa-miR-4662a-5p, hsa-miR-4663, hsa-miR-4668-5p, hsa-miR-4670-3p, hsa-miR-4680-5p, hsa-miR-4685-5p, hsa-miR-4689, hsa-miR-4690-5p, hsa-miR-4692, hsa-miR-4694-3p, hsa-miR-4694-5p, hsa-miR-4695-3p, hsa-miR-4698, hsa-miR-4700-3p, hsa-miR-4701-3p, hsa-miR-4701-5p,
hsa-miR-4714-3p, hsa-miR-4716-5p, hsa-miR-4722-3p, hsa-miR-4722-5p, hsa-miR-4725-3p, hsa-miR-4725-5p, hsa-miR-4726-3p, hsa-miR-4728-3p, hsa-miR-4728-5p, hsa-miR-4731-5p, hsa-miR-4732-3p, hsa-miR-4732-5p, hsa-miR-4738-3p, hsa-miR-4739, hsa-miR-4740-3p, hsa-miR-4742-5p, hsa-miR-4743-3p, hsa-miR-4755-3p, hsa-miR-4756-5p, hsa-miR-4758-3p, hsa-miR-4768-3p, hsa-miR-4768-5p, hsa-miR-4772-3p, hsa-miR-4778-5p, hsa-miR-4781-3p,
hsa-miR-4784, hsa-miR-4786-5p, hsa-miR-4793-3p, hsa-miR-4795-3p, hsa-miR-4796-3p, hsa-miR-4797-5p, hsa-miR-4802-3p, hsa-miR-4804-3p, hsa-miR-484, hsa-miR-485-5p, hsa-miR-486-5p, hsa-miR-488-3p, hsa-miR-489-5p, hsa-miR-490-5p, hsa-miR-491-3p, hsa-miR-497-5p, hsa-miR-5001-3p, hsa-miR-5007-5p, hsa-miR-501-3p, hsa-miR-501-5p, hsa-miR-5010-3p, hsa-miR-5010-5p, hsa-miR-5011-3p, hsa-miR-5011-5p, hsa-miR-502-3p,
hsa-miR-503-3p, hsa-miR-503-5p, hsa-miR-504-3p, hsa-miR-505-3p, hsa-miR-507, hsa-miR-508-3p, hsa-miR-508-5p, hsa-miR-515-5p, hsa-miR-5186, hsa-miR-5189-5p, hsa-miR-5191, hsa-miR-5197-3p, hsa-miR-519c-3p, hsa-miR-519d-3p, hsa-miR-519d-5p, hsa-miR-519e-5p, hsa-miR-520a-3p, hsa-miR-520b-3p, hsa-miR-520c-3p, hsa-miR-520d-3p, hsa-miR-520d-5p, hsa-miR-520e-3p, hsa-miR-520g-3p, hsa-miR-520h, hsa-miR-522-3p,
hsa-miR-524-3p, hsa-miR-524-5p, hsa-miR-525-3p, hsa-miR-526b-3p, hsa-miR-532-3p, hsa-miR-539-5p, hsa-miR-541-5p, hsa-miR-542-3p, hsa-miR-544b, hsa-miR-548a-3p, hsa-miR-548ah-5p, hsa-miR-548ar-3p, hsa-miR-548au-3p, hsa-miR-548az-3p, hsa-miR-548az-5p, hsa-miR-548e-3p, hsa-miR-548f-3p, hsa-miR-548n, hsa-miR-548p, hsa-miR-548s, hsa-miR-548t-5p, hsa-miR-552-5p, hsa-miR-557, hsa-miR-5571-3p, hsa-miR-5571-5p,
hsa-miR-558, hsa-miR-5582-3p, hsa-miR-5584-5p, hsa-miR-5586-3p, hsa-miR-5589-5p, hsa-miR-559, hsa-miR-5590-3p, hsa-miR-561-3p, hsa-miR-568, hsa-miR-5682, hsa-miR-5694, hsa-miR-5695, hsa-miR-5697, hsa-miR-5699-5p, hsa-miR-5701, hsa-miR-580-3p, hsa-miR-581, hsa-miR-582-3p, hsa-miR-582-5p, hsa-miR-584-5p, hsa-miR-587, hsa-miR-588, hsa-miR-590-5p, hsa-miR-593-5p, hsa-miR-595,
hsa-miR-607, hsa-miR-6075, hsa-miR-6078, hsa-miR-6079, hsa-miR-6086, hsa-miR-612, hsa-miR-6124, hsa-miR-6132, hsa-miR-6134, hsa-miR-615-3p, hsa-miR-616-5p, hsa-miR-627-5p, hsa-miR-646, hsa-miR-6499-3p, hsa-miR-6500-3p, hsa-miR-6504-3p, hsa-miR-651-3p, hsa-miR-6511a-5p, hsa-miR-6511b-5p, hsa-miR-6512-3p, hsa-miR-6516-5p, hsa-miR-652-3p, hsa-miR-656-5p, hsa-miR-660-3p, hsa-miR-661,
hsa-miR-665, hsa-miR-6715b-5p, hsa-miR-6720-5p, hsa-miR-6722-3p, hsa-miR-6724-5p, hsa-miR-6727-3p, hsa-miR-6728-3p, hsa-miR-6729-5p, hsa-miR-6730-5p, hsa-miR-6731-5p, hsa-miR-6733-5p, hsa-miR-6735-5p, hsa-miR-6736-3p, hsa-miR-6736-5p, hsa-miR-6739-5p, hsa-miR-6740-3p, hsa-miR-6741-3p, hsa-miR-6742-3p, hsa-miR-6745, hsa-miR-6747-3p, hsa-miR-6751-5p, hsa-miR-6752-5p, hsa-miR-6754-3p, hsa-miR-6754-5p, hsa-miR-6758-5p,
hsa-miR-6760-5p, hsa-miR-6761-5p, hsa-miR-6764-5p, hsa-miR-6773-5p, hsa-miR-6775-3p, hsa-miR-6776-5p, hsa-miR-6778-3p, hsa-miR-6780a-3p, hsa-miR-6780a-5p, hsa-miR-6780b-5p, hsa-miR-6783-3p, hsa-miR-6785-5p, hsa-miR-6787-3p, hsa-miR-6788-5p, hsa-miR-6791-3p, hsa-miR-6792-5p, hsa-miR-6795-5p, hsa-miR-6799-5p, hsa-miR-6803-5p, hsa-miR-6805-5p, hsa-miR-6807-5p, hsa-miR-6808-5p, hsa-miR-6809-3p, hsa-miR-6811-5p, hsa-miR-6817-3p,
hsa-miR-6819-3p, hsa-miR-6828-5p, hsa-miR-6829-3p, hsa-miR-6832-5p, hsa-miR-6833-3p, hsa-miR-6835-3p, hsa-miR-6835-5p, hsa-miR-6836-3p, hsa-miR-6836-5p, hsa-miR-6837-3p, hsa-miR-6837-5p, hsa-miR-6838-3p, hsa-miR-6838-5p, hsa-miR-6840-3p, hsa-miR-6842-5p, hsa-miR-6845-3p, hsa-miR-6847-3p, hsa-miR-6849-3p, hsa-miR-6849-5p, hsa-miR-6850-3p, hsa-miR-6851-5p, hsa-miR-6852-5p, hsa-miR-6854-3p, hsa-miR-6855-5p, hsa-miR-6856-5p,
hsa-miR-6857-3p, hsa-miR-6858-5p, hsa-miR-6859-3p, hsa-miR-6860, hsa-miR-6864-3p, hsa-miR-6865-3p, hsa-miR-6867-5p, hsa-miR-6868-5p, hsa-miR-6871-3p, hsa-miR-6871-5p, hsa-miR-6873-3p, hsa-miR-6873-5p, hsa-miR-6876-5p, hsa-miR-6877-3p, hsa-miR-6878-5p, hsa-miR-6879-5p, hsa-miR-6880-5p, hsa-miR-6883-3p, hsa-miR-6883-5p, hsa-miR-6884-5p, hsa-miR-6885-5p, hsa-miR-6887-5p, hsa-miR-6890-3p, hsa-miR-6890-5p, hsa-miR-6892-5p,
hsa-miR-6893-5p, hsa-miR-7-5p, hsa-miR-7107-5p, hsa-miR-7109-5p, hsa-miR-711, hsa-miR-7110-3p, hsa-miR-7110-5p, hsa-miR-7151-3p, hsa-miR-7153-3p, hsa-miR-7156-3p, hsa-miR-7157-5p, hsa-miR-7160-5p, hsa-miR-744-5p, hsa-miR-759, hsa-miR-760, hsa-miR-761, hsa-miR-766-3p, hsa-miR-769-5p, hsa-miR-7703, hsa-miR-7843-5p, hsa-miR-7845-5p, hsa-miR-7847-3p, hsa-miR-7850-5p, hsa-miR-7853-5p, hsa-miR-7854-3p,
hsa-miR-7975, hsa-miR-7976, hsa-miR-8055, hsa-miR-8063, hsa-miR-8065, hsa-miR-8073, hsa-miR-8076, hsa-miR-8077, hsa-miR-8081, hsa-miR-8083, hsa-miR-8085, hsa-miR-873-3p, hsa-miR-877-3p, hsa-miR-888-5p, hsa-miR-891a-3p, hsa-miR-9-3p, hsa-miR-9-5p, hsa-miR-921, hsa-miR-922, hsa-miR-92a-2-5p, hsa-miR-92a-3p, hsa-miR-92b-3p, hsa-miR-93-3p, hsa-miR-93-5p, hsa-miR-937-5p,
hsa-miR-939-3p, hsa-miR-940, hsa-miR-942-5p, hsa-miR-9500, hsa-miR-96-3p, hsa-miR-98-5p
